Organism: Homo sapiens
Source: miEAA, NPInter precursor

microRNAs (2):
hsa-mir-137, hsa-mir-6807

microRNA set: RP3-399L15.3
